Organism: Xenopus laevis
Source: Alliance of Genome Resources disease annotations
Evidence codes: IEA electronic annotation

Associated genes (202):
- kdr.S: implicated via orthology, IEA based on KDR (Hsa)
- anxa5.S: implicated via orthology, IEA based on ANXA5 (Hsa)
- itga2.L: implicated via orthology, IEA based on ITGA2 (Hsa)
- ppargc1a.L: marker via orthology, IEA based on PPARGC1A (Hsa)
- f7.S: implicated via orthology, IEA based on F7 (Hsa)
- ppara.L: implicated via orthology, IEA based on PPARA (Hsa)
- mlxipl.S (MLX interacting protein like S homeolog): implicated via orthology, IEA based on MLXIPL (Hsa)
- cd40lg.S: marker via orthology, IEA based on CD40LG (Hsa)
- ccn1.L: marker via orthology, IEA based on CCN1 (Hsa)
- sod2.S: marker via orthology, IEA based on SOD2 (Hsa)
- gja4.L: implicated via orthology, IEA based on GJA4 (Hsa)
- mgp.S: implicated via orthology, IEA based on MGP (Hsa)
- edn1.S: marker via orthology, IEA based on EDN1 (Hsa)
- mthfr.S: implicated via orthology, IEA based on MTHFR (Hsa)
- lrp6.L (LDL receptor related protein 6 L homeolog): implicated via orthology, IEA based on LRP6 (Hsa)
- isl1.S: implicated via orthology, IEA based on ISL1 (Hsa)
- adrb2.L: implicated via orthology, IEA based on ADRB2 (Hsa)
- mlxipl.L: implicated via orthology, IEA based on MLXIPL (Hsa)
- apoa1.L: implicated via orthology, IEA based on APOA1 (Hsa)
- hgf.S: marker via orthology, IEA based on HGF (Hsa)
- mmp14.L: implicated via orthology, IEA based on MMP14 (Hsa)
- tnfsf11.S (TNF superfamily member 11 S homeolog): marker via orthology, IEA based on TNFSF11 (Hsa)
- ptgs2.S: implicated via orthology, IEA based on PTGS2 (Hsa)
- col6a3.S: implicated via orthology, IEA based on COL6A3 (Hsa)
- col6a2.L: marker via orthology, IEA based on COL6A2 (Hsa)
- alox5ap.L: implicated via orthology, IEA based on ALOX5AP (Hsa)
- crp.4.L: marker via orthology, IEA based on CRP (Hsa)
- esr1.S: implicated via orthology, IEA based on ESR1 (Hsa)
- dab2ip.S: implicated via orthology, IEA based on DAB2IP (Hsa)
- ctla4.S: implicated via orthology, IEA based on CTLA4 (Hsa)
- igf1.L (insulin like growth factor 1 L homeolog): implicated via orthology, IEA based on IGF1 (Hsa)
- pappa.S: implicated via orthology, IEA based on PAPPA (Hsa)
- alox5ap.S: implicated via orthology, IEA based on ALOX5AP (Hsa)
- lta.S: implicated via orthology, IEA based on LTA (Hsa)
- psma6.L (proteasome subunit alpha 6 L homeolog): implicated via orthology, IEA based on PSMA6 (Hsa)
- sdc4.L: marker via orthology, IEA based on SDC4 (Hsa)
- f13a1.S: implicated via orthology, IEA based on F13A1 (Hsa)
- col6a3.L: implicated via orthology, IEA based on COL6A3 (Hsa)
- sod3.S: implicated via orthology, IEA based on SOD3 (Hsa)
- igf1.S: implicated via orthology, IEA based on IGF1 (Hsa)
- serpine1.S: implicated via orthology, IEA based on SERPINE1 (Hsa)
- sod3.L: implicated via orthology, IEA based on SOD3 (Hsa)
- clu.L: implicated via orthology, IEA based on CLU (Hsa)
- ece1.S: marker via orthology, IEA based on ECE1 (Hsa)
- akt1.S: marker via orthology, IEA based on AKT1 (Hsa)
- edn1.L (endothelin 1 L homeolog): marker via orthology, IEA based on EDN1 (Hsa)
- tgfb1.S: implicated via orthology, IEA based on TGFB1 (Hsa)
- hgf.L: marker via orthology, IEA based on HGF (Hsa)
- f2.S: implicated via orthology, IEA based on F2 (Hsa)
- brinp3.L: implicated via orthology, IEA based on BRINP3 (Hsa)
- lrp1.L: implicated via orthology, IEA based on LRP1 (Hsa)
- pcsk2.L: implicated via orthology, IEA based on PCSK2 (Hsa)
- col4a1.L: implicated via orthology, IEA based on COL4A1 (Hsa)
- hif1a.S: implicated via orthology, IEA based on HIF1A (Hsa)
- fabp3.L: marker via orthology, IEA based on FABP3 (Hsa)
- f13a1.L (coagulation factor XIII, A1 polypeptide L homeolog): implicated via orthology, IEA based on F13A1 (Hsa)
- agt.S: implicated via orthology, IEA based on AGT (Hsa)
- nppb.L: implicated via orthology, IEA based on NPPB (Hsa)
- npr1.L: implicated via orthology, IEA based on NPR1 (Hsa)
- lrpap1.L: implicated via orthology, IEA based on LRPAP1 (Hsa)
- lpl.L: implicated via orthology, IEA based on LPL (Hsa)
- kcnn4.S (potassium channel, calcium activated intermediate/small conductance subfamily N alpha, member 4 S homeolog): implicated via orthology, IEA based on KCNN4 (Hsa)
- vegfb.L: implicated via orthology, IEA based on VEGFB (Hsa)
- mmp9.2.L: implicated via orthology, IEA based on MMP9 (Hsa) | marker via orthology, IEA based on MMP9 (Hsa)
- ciita.L: implicated via orthology, IEA based on CIITA (Hsa)
- sod2.L: marker via orthology, IEA based on SOD2 (Hsa)
- plat.L: implicated via orthology, IEA based on PLAT (Hsa)
- ace.L: implicated via orthology, IEA based on ACE (Hsa)
- pappa.L: implicated via orthology, IEA based on PAPPA (Hsa)
- lrp6.S: implicated via orthology, IEA based on LRP6 (Hsa)
- crp.2.S: marker via orthology, IEA based on CRP (Hsa)
- serpine1.L: implicated via orthology, IEA based on SERPINE1 (Hsa)
- rora.S: marker via orthology, IEA based on RORA (Hsa)
- nppa.L: implicated via orthology, IEA based on NPPA (Hsa)
- lrp8.L: implicated via orthology, IEA based on LRP8 (Hsa)
- gclc.S: implicated via orthology, IEA based on GCLC (Hsa)
- ece1.L: marker via orthology, IEA based on ECE1 (Hsa)
- th.S: implicated via orthology, IEA based on TH (Hsa)
- mef2a.S (myocyte enhancer factor 2A S homeolog): implicated via orthology, IEA based on MEF2A (Hsa)
- mmp9.S: marker via orthology, IEA based on MMP9 (Hsa) | implicated via orthology, IEA based on MMP9 (Hsa)
- ngf.S: implicated via orthology, IEA based on NGF (Hsa)
- lta.L: implicated via orthology, IEA based on LTA (Hsa)
- f2.L: implicated via orthology, IEA based on F2 (Hsa)
- lgals2.L: implicated via orthology, IEA based on LGALS2 (Hsa)
- ciita.S: implicated via orthology, IEA based on CIITA (Hsa)
- selp.L: marker via orthology, IEA based on SELP (Hsa)
- cyp2r1.L: implicated via orthology, IEA based on CYP2R1 (Hsa)
- phactr1.L: implicated via orthology, IEA based on PHACTR1 (Hsa) | marker via orthology, IEA based on PHACTR1 (Hsa)
- esr1.L: implicated via orthology, IEA based on ESR1 (Hsa)
- crp.2.L: marker via orthology, IEA based on CRP (Hsa)
- brinp3.S: implicated via orthology, IEA based on BRINP3 (Hsa)
- gsn.S: marker via orthology, IEA based on GSN (Hsa)
- selp.S: marker via orthology, IEA based on SELP (Hsa)
- anxa5.L: implicated via orthology, IEA based on ANXA5 (Hsa)
- mmp9.2.S: implicated via orthology, IEA based on MMP9 (Hsa) | marker via orthology, IEA based on MMP9 (Hsa)
- ahsg.L (alpha-2-HS-glycoprotein L homeolog): marker via orthology, IEA based on AHSG (Hsa)
- tnnt2.L: marker via orthology, IEA based on TNNT2 (Hsa)
- ppara.S: implicated via orthology, IEA based on PPARA (Hsa)
- tnfrsf11b.L: marker via orthology, IEA based on TNFRSF11B (Hsa)
- ccn1.S: marker via orthology, IEA based on CCN1 (Hsa)
- fgb.S: implicated via orthology, IEA based on FGB (Hsa)
- gh1.L: implicated via orthology, IEA based on GH1 (Hsa)
- gpx1.L: marker via orthology, IEA based on GPX1 (Hsa)
- apex1.S: implicated via orthology, IEA based on APEX1 (Hsa)
- wrn.L: implicated via orthology, IEA based on WRN (Hsa)
- pecam1.L: implicated via orthology, IEA based on PECAM1 (Hsa)
- sod1.S: implicated via orthology, IEA based on SOD1 (Hsa)
- proc.L: marker via orthology, IEA based on PROC (Hsa)
- nppb.S: implicated via orthology, IEA based on NPPB (Hsa)
- mgp.L: implicated via orthology, IEA based on MGP (Hsa)
- ppargc1a.S: marker via orthology, IEA based on PPARGC1A (Hsa)
- apex1.L: implicated via orthology, IEA based on APEX1 (Hsa)
- npr1.S: implicated via orthology, IEA based on NPR1 (Hsa)
- agt.L (angiotensinogen L homeolog): implicated via orthology, IEA based on AGT (Hsa)
- crp.L: marker via orthology, IEA based on CRP (Hsa)
- gsn.L: marker via orthology, IEA based on GSN (Hsa)
- cd40lg.L: marker via orthology, IEA based on CD40LG (Hsa)
- th.L: implicated via orthology, IEA based on TH (Hsa)
- rora.L: marker via orthology, IEA based on RORA (Hsa)
- col6a2.S: marker via orthology, IEA based on COL6A2 (Hsa)
- psma6.S: implicated via orthology, IEA based on PSMA6 (Hsa)
- epo.L: implicated via orthology, IEA based on EPO (Hsa)
- vegfa.L: marker via orthology, IEA based on VEGFA (Hsa)
- proc.S: marker via orthology, IEA based on PROC (Hsa)
- hif1a.L: implicated via orthology, IEA based on HIF1A (Hsa)
- lgals2.S: implicated via orthology, IEA based on LGALS2 (Hsa)
- lipg.S: implicated via orthology, IEA based on LIPG (Hsa)
- pecam1.S: implicated via orthology, IEA based on PECAM1 (Hsa)
- mmp3.L: implicated via orthology, IEA based on MMP3 (Hsa)
- pla2g7.L: marker via orthology, IEA based on PLA2G7 (Hsa)
- vegfa.S: marker via orthology, IEA based on VEGFA (Hsa)
- apoe.L: implicated via orthology, IEA based on APOE (Hsa)
- txn.L: marker via orthology, IEA based on TXN (Hsa)
- nos3.L: implicated via orthology, IEA based on NOS3 (Hsa)
- cyp2j2.L: implicated via orthology, IEA based on CYP2J2 (Hsa)
- f5.L: implicated via orthology, IEA based on F5 (Hsa)
- gclm.L: implicated via orthology, IEA based on GCLM (Hsa)
- rbp4.S (retinol binding protein 4 S homeolog): marker via orthology, IEA based on RBP4 (Hsa)
- fabp3.S: marker via orthology, IEA based on FABP3 (Hsa)
- f12.L (coagulation factor 12 (Hageman factor) L homeolog): implicated via orthology, IEA based on F12 (Hsa)
- il10.L: implicated via orthology, IEA based on IL10 (Hsa)
- mmp1.L: implicated via orthology, IEA based on MMP1 (Hsa)
- csf3.S: implicated via orthology, IEA based on CSF3 (Hsa)
- ctla4.L: implicated via orthology, IEA based on CTLA4 (Hsa)
- nppa.S: implicated via orthology, IEA based on NPPA (Hsa)
- epo.S: implicated via orthology, IEA based on EPO (Hsa)
- kcnn4.L: implicated via orthology, IEA based on KCNN4 (Hsa)
- phactr1.S: implicated via orthology, IEA based on PHACTR1 (Hsa) | marker via orthology, IEA based on PHACTR1 (Hsa)
- adrb2.S: implicated via orthology, IEA based on ADRB2 (Hsa)
- fgb.L: implicated via orthology, IEA based on FGB (Hsa)
- lpl.S: implicated via orthology, IEA based on LPL (Hsa)
- sod1.L: implicated via orthology, IEA based on SOD1 (Hsa)
- add1.L: implicated via orthology, IEA based on ADD1 (Hsa)
- dab2ip.L (DAB2 interacting protein L homeolog): implicated via orthology, IEA based on DAB2IP (Hsa)
- tnfsf11.L: marker via orthology, IEA based on TNFSF11 (Hsa)
- fgf1.L: implicated via orthology, IEA based on FGF1 (Hsa)
- adra2b.L: implicated via orthology, IEA based on ADRA2B (Hsa)
- rbp4.L: marker via orthology, IEA based on RBP4 (Hsa)
- ptgs2.L: implicated via orthology, IEA based on PTGS2 (Hsa)
- mef2a.L: implicated via orthology, IEA based on MEF2A (Hsa)
- isl1.L: implicated via orthology, IEA based on ISL1 (Hsa)
- mif.L: marker via orthology, IEA based on MIF (Hsa)
- itih4.S: implicated via orthology, IEA based on ITIH4 (Hsa)
- apoa1.S: implicated via orthology, IEA based on APOA1 (Hsa)
- mx1.L: marker via orthology, IEA based on MX1 (Hsa)
- apoe.S: implicated via orthology, IEA based on APOE (Hsa)
- lrp8.S: implicated via orthology, IEA based on LRP8 (Hsa)
- ren.S: marker via orthology, IEA based on REN (Hsa)
- apoa4.L: implicated via orthology, IEA based on APOA4 (Hsa)
- kdr.L: implicated via orthology, IEA based on KDR (Hsa)
- xrcc3.L: implicated via orthology, IEA based on XRCC3 (Hsa)
- agtr1.S: implicated via orthology, IEA based on AGTR1 (Hsa)
- itgb3.L: implicated via orthology, IEA based on ITGB3 (Hsa)
- ccr2.L: implicated via orthology, IEA based on CCR2 (Hsa)
- pcsk2.S: implicated via orthology, IEA based on PCSK2 (Hsa)
- tnfrsf11b.S: marker via orthology, IEA based on TNFRSF11B (Hsa)
- ccr2.S: implicated via orthology, IEA based on CCR2 (Hsa)
- apoa4.S: implicated via orthology, IEA based on APOA4 (Hsa)
- lipg.L: implicated via orthology, IEA based on LIPG (Hsa)
- mmp1.S: implicated via orthology, IEA based on MMP1 (Hsa)
- mthfr.L: implicated via orthology, IEA based on MTHFR (Hsa)
- il10.S: implicated via orthology, IEA based on IL10 (Hsa)
- cyp2r1.S: implicated via orthology, IEA based on CYP2R1 (Hsa)
- mmp14.S: implicated via orthology, IEA based on MMP14 (Hsa)
- gclc.L: implicated via orthology, IEA based on GCLC (Hsa)
- tgfb1.L: implicated via orthology, IEA based on TGFB1 (Hsa)
- gja4.S (gap junction protein alpha 4 S homeolog): implicated via orthology, IEA based on GJA4 (Hsa)
- sdc4.S: marker via orthology, IEA based on SDC4 (Hsa)
- ngf.L: implicated via orthology, IEA based on NGF (Hsa)
- aldh2.L: implicated via orthology, IEA based on ALDH2 (Hsa)
- lrp1.S: implicated via orthology, IEA based on LRP1 (Hsa)
- akt1.L: marker via orthology, IEA based on AKT1 (Hsa)
- csf3.L: implicated via orthology, IEA based on CSF3 (Hsa)
- agtr1.L: implicated via orthology, IEA based on AGTR1 (Hsa)
- adra2b.S: implicated via orthology, IEA based on ADRA2B (Hsa)
- add1.S: implicated via orthology, IEA based on ADD1 (Hsa)
- col4a1.S: implicated via orthology, IEA based on COL4A1 (Hsa)
- fgf1.S: implicated via orthology, IEA based on FGF1 (Hsa)
- gpx1.S (glutathione peroxidase 1 S homeolog): marker via orthology, IEA based on GPX1 (Hsa)
- gh1.S: implicated via orthology, IEA based on GH1 (Hsa)
- ptgis.L (prostaglandin I2 (prostacyclin) synthase L homeolog): implicated via orthology, IEA based on PTGIS (Hsa)
- fto.L: implicated via orthology, IEA based on FTO (Hsa)

Further genes annotated to more specific terms (14):
c3.L, c3.S, cacng4.L, cacng4.S, dram1.L, dram1.S, gata5.L, gata5.S, gpx3.L, gpx3.S, ifngr2.L, ifngr2.S, pten.L, pten.S

Disease: myocardial infarction
A coronary artery disease characterized by myocardial cell death (myocardial necrosis) due to prolonged ischaemia.
Identifier: DOID:5844
Synonyms: Cardiovascular Stroke; cardiovascular strokes; heart attack; Heart Attacks; LRP8-RELATED CONDITION; Myocardial Infarct
Parent terms: is a coronary artery disease; is a Myocardial Ischemia
Child terms with annotated genes: anterolateral myocardial infarction (2); acute myocardial infarction (16)
